ICA1 (Homo sapiens): relations recorded in curated interaction databases

ICA1 interacts with CCDC28A (IntAct/BioGRID) [PMID 25416956]; CLPB (BioGRID) [PMID 33961781]; CNTF (IntAct/BioGRID) [PMID 17353931]; EXOC5 (IntAct/BioGRID) [PMID 21988832]; GAPDHS (BioGRID) [PMID 33961781]; ING5 (IntAct/BioGRID) [PMID 25416956]; KRT33B (IntAct/BioGRID) [PMID 17353931]; LRRK2 (IntAct) [PMID 24687852]; MBD3 (IntAct/BioGRID) [PMID 25416956]; MKKS (BioGRID) [PMID 17353931]; MORF4L1 (BioGRID) [PMID 26344197]; MYC (IntAct) [PMID 20195357]; NELFA (BioGRID) [PMID 33961781]; NFKB1 (IntAct) [PMID 25609649]; PICK1 (IntAct/BioGRID) [PMID 26186194, 28514442, 33961781]; PRNP (BioGRID) [PMID 36543142]; RAB2A (IntAct/BioGRID) [PMID 25416956, 29892012]; RAB2B (IntAct/BioGRID) [PMID 25416956, 29892012]; RNF123 (BioGRID) [PMID 29676528]; RNF181 (BioGRID) [PMID 33961781]; S100A2 (BioGRID) [PMID 33961781]; SELENOT (BioGRID) [PMID 33961781]; SHANK3 (IntAct/BioGRID) [PMID 21653829]; SPRED1 (IntAct) [PMID 32814053]; STK16 (IntAct/BioGRID) [PMID 17353931].
ICA1 interacts with TCIRG1 (BioGRID) [PMID 33961781]; TSC1 (IntAct/BioGRID) [PMID 21653829]; WWP1 (BioGRID) [PMID 35264565].